Organism: Gallus gallus
Source: Gene Ontology annotations
Aspect: molecular function
Evidence codes: IEA electronic annotation

Genes annotated directly (1):
- GALNS (galactosamine (N-acetyl)-6-sulfatase): enables, IEA

GO term: N-acetylgalactosamine-6-sulfatase activity
Catalysis of the hydrolysis of the 6-sulfate groups of the N-acetyl-D-galactosamine 6-sulfate units of chondroitin sulfate and of the D-galactose 6-sulfate units of keratan sulfate.
Identifier: GO:0043890
Synonyms: acetylgalactosamine 6-sulfatase activity; galactose-6-sulfate sulfatase activity; N-acetyl-D-galactosamine-6-sulfate 6-sulfohydrolase activity; N-acetylgalactosamine 6-sulfatase activity; N-acetylgalactosamine-6-sulfate sulfatase activity
Parent terms: is a sulfuric ester hydrolase activity
